Organism: Caenorhabditis elegans
Source: WormEnrichr library GO Biological Process AutoRIF Predicted zscore
Set type: genes predicted for the term from their co-expression with genes already linked to it

Genes (200):
aat-5, abts-3, acy-2, aex-3, amt-3, arcp-1, atln-2, avr-14, bug-1, C03H5.6, C26D10.6, C29H12.6, cab-1, cah-6, cal-4, camt-1, ccb-1, cdka-1, cest-19, cfi-1, cha-1, ckr-2, cla-1, clh-2, clip-1,
cmk-1, cpna-5, daf-37, daf-5, dgk-1, dgk-3, dgk-5, DH11.5, dkf-2, dmsr-1, dmsr-8, dop-1, dop-2, dop-5, dyn-1, eat-4, egl-10, egl-19, egl-2, egl-21, egl-8, exp-2, F10E7.9, F19C6.3, F20D6.8,
F21D12.3, F28E10.1, F32B5.7, F54C9.7, F54E4.3, F54G2.1, flp-1, fmil-1, frm-3, frm-8, gar-1, gar-2, gbb-1, gbb-2, glb-25, glc-3, glr-5, glt-4, gnrr-4, gpa-7, gpcp-1, grk-2, H10E21.5, H11E01.3, hda-4,
hif-1, ida-1, ilcr-1, inx-1, jip-1, jnk-1, jph-1, K05F1.6, kcc-2, kcnl-1, kin-1, kin-2, klp-4, kvs-3, lec-3, lev-10, lfi-1, lgc-39, lgc-46, lgc-56, lim-9, lin-14, lron-14, madd-4, marc-5,
max-1, mca-3, mec-1, mfsd-6, mgl-2, mgl-3, mig-39, mpz-1, nca-2, ncs-2, ncx-4, nep-11, nep-21, nep-26, nhr-1, nhr-6, nlp-14, nlp-8, npr-2, npr-3, nrsn-1, nrx-1, nssp-70, olrn-1, pde-1,
pde-3, pde-4, pdfr-1, pghm-1, pitp-1, pkc-1, plc-1, pll-1, prhg-1, ptl-1, ptp-3, qui-1, rab-3, rbf-1, rgs-6, rhgf-1, rimb-1, rpy-1, sad-1, saeg-1, sbt-1, seb-3, shl-1, sipa-1, slo-1,
slo-2, snt-4, srsy-2, sul-2, syd-1, T12A7.2, T28D6.4, T28D6.5, tag-180, tax-6, tba-5, tbc-16, tbc-8, tom-1, tpa-1, trk-1, trp-2, twk-2, twk-39, tyra-3, ubc-17, unc-1, unc-10, unc-103, unc-104,
unc-13, unc-14, unc-16, unc-17, unc-18, unc-2, unc-31, unc-36, unc-41, unc-43, unc-53, unc-58, unc-64, unc-7, unc-73, unc-77, unc-79, unc-80, unc-9, VM106R.1, W05H12.1, Y54G2A.26, ZC581.9, zfh-2, ZK265.7

Gene set: synaptic vesicle endocytosis (GO:0048488)
